# decreased liver function

Organism: Homo sapiens
Source: Harmonizome dataset GWASdb SNP-Phenotype Associations
Set type: phenotype
Association: gene-phenotype associations by manual GWAS curation
Measurement: genetic association by data aggregation from genome-wide association and other genetic association studies

Reduced ability of the liver to perform its functions. (Human Phenotype Ontology, HP_0001410)

Genes (16):
- PNPLA3 (patatin like domain 3, 1-acylglycerol-3-phosphate O-acyltransferase)
- ADAMTS13 (ADAM metallopeptidase with thrombospondin type 1 motif 13)
- GPLD1 (glycosylphosphatidylinositol specific phospholipase D1)
- GGT1 (gamma-glutamyltransferase 1)
- C12orf43 (chromosome 12 open reading frame 43)
- JMJD1C (jumonji domain containing 1C)
- ST6GALNAC3 (ST6 N-acetylgalactosaminide alpha-2,6-sialyltransferase 3)
- CELF2 (CUGBP Elav-like family member 2)
- GOT1 (glutamic-oxaloacetic transaminase 1)
- ADAMTS9 (ADAM metallopeptidase with thrombospondin type 1 motif 9)
- CCDC102B (coiled-coil domain containing 102B)
- THSD7B (thrombospondin type 1 domain containing 7B)
- RGS5 (regulator of G protein signaling 5)
- GALNT13 (polypeptide N-acetylgalactosaminyltransferase 13)
- SLC39A11 (solute carrier family 39 member 11)
- ROBO1 (roundabout guidance receptor 1)

Link: http://jjwanglab.org/gwasdb/gwasdb2/gwasdb2/go_trait/HP:0001410
